microRNA set: negative regulation of RNA splicing
Species: Homo sapiens
Database: miEAA, miRPathDB GO Biological process mature

microRNAs (9):
hsa-miR-1-3p, hsa-miR-133b, hsa-miR-218-5p, hsa-miR-30c-5p, hsa-miR-324-3p, hsa-miR-378a-3p, hsa-miR-4467, hsa-miR-484, hsa-miR-615-3p
